Organism: Homo sapiens
Source: miEAA, miRPathDB GO Biological process mature

microRNAs (3):
hsa-miR-143-3p, hsa-miR-29b-3p, hsa-miR-204-5p

microRNA set: regulation of blood coagulation
